Organism: Homo sapiens
Source: Human Phenotype Ontology gene annotations

Genes with this phenotype in their diseases (6):
- IFT140 (intraflagellar transport 140): Cranioectodermal dysplasia 5 (OMIM:621180, 2/2); polycystic kidney disease 9 (OMIM:621164, 29/73)
- SLC30A9 (solute carrier family 30 member 9): psychomotor regression-oculomotor apraxia-movement disorder-nephropathy syndrome (OMIM:617595, 1/1)
- UMOD (uromodulin): familial juvenile hyperuricemic nephropathy type 1 (OMIM:162000, 12/12)
- POLRMT (RNA polymerase mitochondrial): combined oxidative phosphorylation deficiency 55 (OMIM:619743, 1/8)
- SLC4A2 (solute carrier family 4 member 2): osteopetrosis, autosomal recessive 9 (OMIM:620366, 1/1)
- NUP160 (nucleoporin 160): nephrotic syndrome, type 19 (OMIM:618178, 1/2)

Phenotype: Stage 3 chronic kidney disease
A type of chronic kidney disease with moderately reduced glomerular filtration rate (GFR 30-59 mL/min/1.73 m2).
Identifier: HP:0012625
Parent terms: is a Chronic kidney disease
